Organism: Sus scrofa
Source: Gene Ontology annotations
Aspect: cellular component
Evidence codes: IBA biological aspect of ancestor; IEA electronic annotation

Genes annotated directly: is active in, IBA | located in, IEA (6):
C1H14orf39, SYCE2, SYCE3, SYCP1, TEX11, TEX12

GO term: central element
A structural unit of the synaptonemal complex found between the lateral elements.
Identifier: GO:0000801
Parent terms: is a cellular anatomical structure; part of synaptonemal complex
